Organism: Saccharomyces cerevisiae S288C
Source: Saccharomyces Genome Database phenotype annotations

Genes whose perturbation gives this phenotype (2):
- XDH1: null, classical genetics PMID:20485559
- XKS1 (xylulokinase): null, classical genetics, Note that this was done in an XDH1 positive strain; most lab strains are xdh1 negative PMID:20485559

Phenotype: fermentative growth: absent (xylose)
Parent terms: is a fermentative growth: absent
